Organism: Homo sapiens
Source: Enrichr library Rare Diseases AutoRIF ARCHS4 Predictions
Set type: genes associated with a disease
Resource: https://amp.pharm.mssm.edu/geneshot/

Genes (200):
MTUS1, ZSWIM8, CRACDL, CYP2B7P, PPP1R13B, MORC4, NCOR2, GRHL2, INPPL1, ABCA3, GCN1, RRBP1, BAIAP2L1, ZHX3, MICAL3, HUWE1, NOMO1, MINK1, CDC42BPG, FLNB, RASEF, MGRN1, NPLOC4, SRCAP, ZCCHC14,
TBX2, LRP5, KIF1C, CEP170B, EXOC7, ARHGEF5, MAN1B1, MYO5C, SLC25A29, SHROOM3, SPTAN1, CTNND1, GBF1, BCAR1, HTT, SH3GLB2, SPTBN1, ATP11A, TRRAP, INF2, NFE2L1, PKD1P1, DVL3, TANC2, LAMB2,
TMEM45A, PTPN3, GPR107, CDS1, DYNC1H1, PCNX3, BCAM, PLXNA3, NPIPA1, DOCK1, MTCL2, NHSL3, F11R, SUN1, LMO7, WWC1, CTNNA1, MBTPS1, MPRIP, CERS2, CNOT12, TOM1L2, HERC2, ZNF664, LRP11,
DNAJC10, ATXN3, RAI1, SCARB2, MEGF8, PLXNB1, MTSS2, ATRN, HECTD4, SDC4, DAB2IP, MYO1C, CUEDC1, MYO1B, WTIP, BLTP2, SRRM2, WFS1, EIF4G1, RP11-958N24.1, TMEM132A, COBL, SFTPA1, DAG1, ATN1,
EPN3, SLC12A4, HID1, CMTM4, FAM241A, ARHGAP35, KIFC3, TMEM125, HDLBP, ROS1, GTF3C1, TBC1D8, EMP2, ARHGEF11, SLC34A2, RPTOR, BAIAP2, CAMSAP3, EPAS1, PTK2, ATP2C2, UNC13B, SNX33, EPN1, PLXNB2,
ARHGAP39, AFF4, INTS1, ANKRD52, TBC1D9B, SEC16A, SZT2, PTPRF, PHLDB1, DDR1, APP, POR, EPHX1, SAMD4B, SCNN1A, USP54, PIEZO1, ARHGEF34P, SLC22A23, SOX13, PKD1, MROH1, MYO5B, ESRP2, PLA2G4F,
RHOBTB2, NUMA1, SH3PXD2A, ERBB3, CYB561, VWA1, PDPK1, SACK1H, WDR90, PRRC2B, CLTC, BICDL2, MYH14, AP3D1, CLMN, MYORG, TJP1, CLDN4, NDST1, TANC1, CGN, SFTPA2, FRK, ZFYVE26, AKT1,
SPTBN2, TMT1A, ARHGEF17, PTPRK, RP11-1212A22.1, SGMS2, TNRC18, ZC3H7B, NCKAP1, DUOX1, BCL9L, LAMA5, TJP2, KIAA1671, TMEM63B, EPS8L2, CCDC85C, CELSR1, INTS3, UBR4, ARHGEF12, LRP1, CDC42BPB, TAOK2, APLP2

Gene set: Chromosome 16 uniparental disomy
